Klebsiella phage KN3-1: curated Gene Ontology annotations
Source: UniProt-GOA
Evidence codes: IDA direct assay

symbiont entry into host cell via disruption of host cell glycocalyx (biological process, GO:0098996)
- A0A3T0ZBX8 (Depolymerase 2, capsule K56-specific): involved in, IDA PMID:30706654
